Organism: Homo sapiens
Source: miEAA, miRPathDB GO Molecular function mature

microRNAs (3):
hsa-miR-138-5p hsa-miR-3162-3p hsa-miR-133a-3p

microRNA set: actinin binding
